Organism: Homo sapiens
Source: DSigDB
Evidence: kinase inhibitor profiling, Roche panel

Targets (29):
- ALK (ALK receptor tyrosine kinase): Ki 10.0 nM
- AURKA (aurora kinase A): Ki 3.98107 nM
- BLK (BLK proto-oncogene, Src family tyrosine kinase): Ki 7.94328 nM
- CHEK2 (checkpoint kinase 2): Ki 2.51189 nM
- ERBB4 (erb-b2 receptor tyrosine kinase 4): Ki 7.94328 nM
- FGFR1 (fibroblast growth factor receptor 1): Ki 7.94328 nM
- FLT1 (fms related receptor tyrosine kinase 1): Ki 7.94328 nM
- FLT4 (fms related receptor tyrosine kinase 4): Ki 5.01187 nM
- FYN (FYN proto-oncogene, Src family tyrosine kinase): Ki 7.94328 nM
- IRAK1 (interleukin 1 receptor associated kinase 1): Ki 10.0 nM
- JAK2 (Janus kinase 2): Ki 10.0 nM
- KDR (kinase insert domain receptor): Ki 7.94328 nM
- LCK (LCK proto-oncogene, Src family tyrosine kinase): Ki 6.30957 nM
- LRRK2 (leucine rich repeat kinase 2): Ki 0.630957 nM
- LYN (LYN proto-oncogene, Src family tyrosine kinase): Ki 12.5893 nM
- MAP4K2 (mitogen-activated protein kinase kinase kinase kinase 2): Ki 5.01187 nM
- MAP4K5 (mitogen-activated protein kinase kinase kinase kinase 5): Ki 10.0 nM
- MARK3 (microtubule affinity regulating kinase 3): Ki 12.5893 nM
- MST1R (macrophage stimulating 1 receptor): Ki 3.98107 nM
- PDGFRA (platelet derived growth factor receptor alpha): Ki 10.0 nM
- PDGFRB (platelet derived growth factor receptor beta): Ki 3.98107 nM
- PLK4 (polo like kinase 4): Ki 6.30957 nM
- PRKAA1 (protein kinase AMP-activated catalytic subunit alpha 1): Ki 1.0 nM
- RET (ret proto-oncogene): Ki 1.25893 nM
- ROS1 (ROS proto-oncogene 1, receptor tyrosine kinase): Ki 2.51189 nM
- SRC (SRC proto-oncogene, non-receptor tyrosine kinase): Ki 10.0 nM
- STK17A (serine/threonine kinase 17a): Ki 7.94328 nM
- STK3 (serine/threonine kinase 3): Ki 12.5893 nM
- TYK2 (tyrosine kinase 2): Ki 6.30957 nM

Compound: Kinome_635
